# GART

Organism: Homo sapiens
Source: miEAA, NPInter mature

microRNAs (46):
- hsa-miR-550a-5p
- hsa-miR-3163
- hsa-miR-137-3p
- hsa-miR-559
- hsa-miR-496
- hsa-miR-410-3p
- hsa-miR-146b-3p
- hsa-miR-548a-5p
- hsa-miR-1208
- hsa-miR-340-3p
- hsa-miR-630
- hsa-miR-136-3p
- hsa-miR-548j-5p
- hsa-miR-3125
- hsa-miR-548b-3p
- hsa-miR-3160-3p
- hsa-miR-920
- hsa-miR-485-3p
- hsa-miR-495-3p
- hsa-miR-587
- hsa-miR-10a-3p
- hsa-miR-342-3p
- hsa-miR-548i
- hsa-miR-548w
- hsa-miR-744-3p
- hsa-miR-579-3p
- hsa-miR-635
- hsa-miR-142-3p
- hsa-miR-7-2-3p
- hsa-miR-30b-3p
- hsa-miR-548d-3p
- hsa-miR-146a-3p
- hsa-miR-624-3p
- hsa-miR-504-5p
- hsa-miR-548c-3p
- hsa-miR-7-1-3p
- hsa-miR-1911-3p
- hsa-miR-769-3p
- hsa-miR-548n
- hsa-miR-10b-3p
- hsa-miR-570-3p
- hsa-miR-3121-3p
- hsa-miR-4282
- hsa-miR-3065-3p
- hsa-miR-548h-5p
- hsa-miR-615-3p
